PD134721
Homo sapiens, Probes & Drugs

Targets (4):
- PIK3CD (phosphatidylinositol-4,5-bisphosphate 3-kinase catalytic subunit delta): biochemical pActivity 8.17
- PIK3CB (phosphatidylinositol-4,5-bisphosphate 3-kinase catalytic subunit beta): biochemical pActivity 6.28
- PIK3CA (phosphatidylinositol-4,5-bisphosphate 3-kinase catalytic subunit alpha): biochemical pActivity 6.21
- PIK3CG (phosphatidylinositol-4,5-bisphosphate 3-kinase catalytic subunit gamma): biochemical pActivity 6.9
